protein phosphatase 2B binding
Macaca mulatta, Gene Ontology annotations

Binding to a protein phosphatase 2B.

Identifier: GO:0030346
Synonyms: calcineurin binding
Parent terms: is a protein phosphatase binding
Aspect: molecular function
Evidence codes: IEA electronic annotation; ISS sequence or structural similarity

Genes annotated directly (2):
- PPP3CB (protein phosphatase 3 catalytic subunit beta): enables, IEA; ISS
- SOD1 (superoxide dismutase 1): enables, IEA; ISS

Genes annotated directly: enables, IEA (4):
AKAP5, ATP2B4, NFATC1, SLC9A1
